Mammary-basal Cell
Homo sapiens, Enrichr library Tabula Sapiens

Set type: marker genes of a cell type
Resource: https://tabula-sapiens-portal.ds.czbiohub.org/

Genes (100):
MT-CO1, RPL37, MT-CO3, MT-CYB, RPS27, KRT17, EEF1A1, RPL15, RPL6, RPS19, MT-CO2, RPS9, MT1X, KRT14, TAGLN, FTL, IFITM3, MT-ND3, RPL36, NNMT, H3-3B, S100A6, RPL21, RPLP0, RPL26,
RPS16, RPL9, RPLP1, RPS6, KRT5, RPS23, RPL11, HSP90AB1, MT-ND4, FAU, FTH1, RPS13, RPS3, RPL10A, NACA, RPS5, KRT7, S100A10, RPL27A, RPL3, RPLP2, RPS7, FBXO32, RPS15A, RPL14,
RPL18, S100A11, RPS24, RPL37A, YBX3, TPM2, CEBPD, RPSA, SOD2, MT-ND2, CD63, RPL19, MT-ATP6, RPS28, RPL30, RPL32, EIF1, DST, RPL5, RPL8, RPL29, RPL35, RPS18, GAPDH, RPL39,
RPL28, LDHA, PTMA, RPS8, MT2A, RPL18A, RPS27A, RPL35A, RPS14, ACTG1, RPS4X, TPT1, MT1E, RPL34, RPL41, RPS2, RPS11, RPL12, RPS21, RPL7, RPL7A, RPL13A, RPS3A, RPS15, RACK1
